Organism: Drosophila melanogaster
Source: Alliance of Genome Resources curated wild-type expression

Genes expressed here (15):
- Orco (Odorant receptor co-receptor): (adult stage, in situ reporter) PMID:19217375; (adult stage, in situ reporter) PMID:16582903; 5 more
- Galphaq (G protein alpha subunit q): (pharate adult stage P15(i), immunohistochemistry) PMID:18448651; (pharate adult stage P11(ii), in situ reporter) PMID:18448651; 34 more
- acj6 (abnormal chemosensory jump 6): (adult stage, in situ reporter) PMID:20434990
- for (foraging): (adult stage, in situ reporter) PMID:23284741
- Or33a (Odorant receptor 33a): (adult stage, in situ reporter) PMID:16139209
- Dll (Distal-less): (adult stage, immunohistochemistry) PMID:26472170
- ChAT (Choline acetyltransferase): (adult stage, in situ reporter) PMID:18803813
- unc-4 (unc-4): (adult stage, in situ reporter) PMID:32216875
- Or33b (Odorant receptor 33b): (adult stage, RNA in situ) PMID:16139209; (adult stage, in situ reporter) PMID:16139209
- ATP8B (ATPase 8B): (adult stage, immunohistochemistry) PMID:24821794; (adult stage, immunohistochemistry) PMID:24651716
- ths (thisbe): (adult stage, in situ reporter) PMID:28674010
- nan (nanchung): (adult stage, in situ reporter) PMID:20139975
- sNPF (short neuropeptide F precursor): (adult stage, immunohistochemistry) PMID:18803813
- Or47b (Odorant receptor 47b): (adult stage, in situ reporter) PMID:15372051
- fru (fruitless): (adult stage, in situ reporter) PMID:15959468; (pharate adult stage, in situ reporter) PMID:15959468

Further genes annotated to more specific terms (97):
- amos (absent MD neurons and olfactory sensilla)
- ap (apterous)
- ato (atonal)
- bab1 (bric a brac 1)
- DIP-delta (Dpr-interacting protein delta)
- DIP-epsilon (Dpr-interacting protein epsilon)
- DIP-eta (Dpr-interacting protein eta)
- DIP-theta (Dpr-interacting protein theta)
- dpr10 (defective proboscis extension response 10)
- dpr11 (defective proboscis extension response 11)
- dpr16 (defective proboscis extension response 16)
- dpr2 (defective proboscis extension response 2)
- dpr3 (defective proboscis extension response 3)
- dpr5 (defective proboscis extension response 5)
- dpr6 (defective proboscis extension response 6)
- dpr8 (defective proboscis extension response 8)
- dpr9 (defective proboscis extension response 9)
- Eaat2 (Excitatory amino acid transporter 2)
- Eip93F (Ecdysone-induced protein 93F)
- Fer1 (48 related 1)
- Gr10a (Gustatory receptor 10a)
- Gr5a (Gustatory receptor 5a)
- Gr64b (Gustatory receptor 64b)
- Gr64f (Gustatory receptor 64f)
- Ir21a (Ionotropic receptor 21a)
- Ir25a (Ionotropic receptor 25a)
- Ir31a (Ionotropic receptor 31a)
- Ir41a (Ionotropic receptor 41a)
- Ir64a (Ionotropic receptor 64a)
- Ir68a (Ionotropic receptor 68a)
- Ir75a (Ionotropic receptor 75a)
- Ir75d (Ionotropic receptor 75d)
- Ir76a (Ionotropic receptor 76a)
- Ir76b (Ionotropic receptor 76b)
- Ir84a (Ionotropic receptor 84a)
- Ir8a (Ionotropic receptor 8a)
- Ir92a (Ionotropic receptor 92a)
- Ir93a (Ionotropic receptor 93a)
- onecut (onecut)
- Or10a (Odorant receptor 10a)
- Or13a (Odorant receptor 13a)
- Or19a (Odorant receptor 19a)
- Or19b (Odorant receptor 19b)
- Or22a (Odorant receptor 22a)
- Or22b (Odorant receptor 22b)
- Or23a (Odorant receptor 23a)
- Or2a (Odorant receptor 2a)
- Or33c (Odorant receptor 33c)
- Or35a (Odorant receptor 35a)
- Or42a (Odorant receptor 42a)
- Or42b (Odorant receptor 42b)
- Or43a (Odorant receptor 43a)
- Or43b (Odorant receptor 43b)
- Or46a (Odorant receptor 46a)
- Or47a (Odorant receptor 47a)
- Or49a (Odorant receptor 49a)
- Or49b (Odorant receptor 49b)
- Or56a (Odorant receptor 56a)
- Or59b (Odorant receptor 59b)
- Or59c (Odorant receptor 59c)
- Or65a (Odorant receptor 65a)
- Or65b (Odorant receptor 65b)
- Or65c (Odorant receptor 65c)
- Or67a (Odorant receptor 67a)
- Or67b (Odorant receptor 67b)
- Or67c (Odorant receptor 67c)
- Or67d (Odorant receptor 67d)
- Or69a (Odorant receptor 69a)
- Or71a (Odorant receptor 71a)
- Or7a (Odorant receptor 7a)
- Or82a (Odorant receptor 82a)
- Or83c (Odorant receptor 83c)
- Or85a (Odorant receptor 85a)
- Or85b (Odorant receptor 85b)
- Or85d (Odorant receptor 85d)
- Or85e (Odorant receptor 85e)
- Or85f (Odorant receptor 85f)
- Or88a (Odorant receptor 88a)
- Or92a (Odorant receptor 92a)
- Or98a (Odorant receptor 98a)
- Or98b (Odorant receptor 98b)
- Or9a (Odorant receptor 9a)
- OS9 (Olfactory-specific 9)
- Oseg4 (Outer segment 4)
- pdm3 (pou domain motif 3)
- ppk23 (pickpocket 23)
- ppk25 (pickpocket 25)
- rn (rotund)
- Root (Rootletin)
- Snmp1 (Sensory neuron membrane protein 1)
- sNPF-R (short neuropeptide F receptor)
- Ten-a (Tenascin accessory)
- Ten-m (Tenascin major)
- TkR99D (Tachykinin-like receptor at 99D)
- Tmc (Transmembrane channel-like)
- TrpA1 (Transient receptor potential cation channel A1)
- Xbp1 (X box binding protein-1)

Structure: adult olfactory receptor neuron
Any olfactory receptor neuron of the adult.
Identifier: FBbt:00007386
Synonyms: adult odorant receptor neuron
Parent terms: is a olfactory receptor neuron; is a adult sensory neuron; is a adult PNS neuron
Child terms with annotated genes: adult antennal olfactory receptor neuron (100); maxillary palp olfactory receptor neuron (19)
